Organism: Rattus norvegicus
Source: Gene Ontology annotations
Aspect: biological process
Evidence codes: IEA electronic annotation; IEP expression pattern; ISO sequence orthology

Genes annotated directly (10):
- Anpep (alanyl aminopeptidase, membrane): involved in, IEP PMID:30645697
- Aqp1 (aquaporin 1): involved in, IEP PMID:30645697; IEA
- Lrp2 (LDL receptor related protein 2): involved in, IEP PMID:30645697
- Pkd1 (polycystin 1, transient receptor potential channel interacting): involved in, IEA; ISO
- Slc15a1 (solute carrier family 15 member 1): involved in, IEP PMID:30645697; IEA
- Slc15a2 (solute carrier family 15 member 2): involved in, IEP PMID:30645697; IEA
- Slc22a1 (solute carrier family 22 member 1): involved in, IEP PMID:30645697
- Slc22a6 (solute carrier family 22 member 6): involved in, IEP PMID:30645697
- Slc2a5 (solute carrier family 2 member 5): involved in, IEP PMID:30645697
- Slc4a4 (solute carrier family 4 member 4): involved in, IEP PMID:30645697

Further genes annotated to more specific terms (1):
Acat1

GO term: metanephric proximal tubule development
The process whose specific outcome is the progression of the metanephric proximal tubule over time, from its formation to the mature structure. The metanephric proximal tubule is a metanephric nephron tubule that connects Bowman's capsule to the descending thin limb of the loop of Henle in the metanephros. It has a brush border epithelial morphology.
Identifier: GO:0072237
Parent terms: is a proximal tubule development; is a metanephric nephron tubule development
Child terms with annotated genes: metanephric proximal convoluted tubule development (2); metanephric proximal straight tubule development (1)
